Set: negative regulation of centrosome cycle (GO:0046606)
Species: Caenorhabditis elegans
Database: WormEnrichr library Coexpression Predicted GO Biological Process 2018
Set type: genes predicted for the term from their co-expression with genes already linked to it

Genes (86):
pup-2, scc-1, lex-1, zen-4, hda-1, ced-3, top-2, icp-1, pqe-1, tba-1, plk-1, tlk-1, lin-54, him-10, pri-1, hcp-1, lem-4, rpa-1, nasp-2, lin-65, ran-1, orc-5, ect-2, xpo-1, mcm-4,
skp-1, tim-1, ifet-1, paa-1, spd-2, wee-1.3, lin-9, lrr-1, asd-1, isw-1, cdk-1, tba-2, npp-8, cdl-1, pold-1, ccr-4, Y57A10A.31, cyb-1, pcn-1, cpb-3, imb-2, ddx-17, zyg-12, mex-1, ulp-2,
cyk-4, mcm-7, gmpr-1, rnr-2, tlf-1, dsh-2, gld-3, efl-1, bub-3, lin-35, ced-9, ani-1, lin-53, wdr-5.1, meg-3, mlh-1, hsr-9, spt-16, flh-1, samp-1, ubq-1, ung-1, swsn-2.2, par-2, mcm-10,
T19H12.2, tpxl-1, aptf-3, hcf-1, ergo-1, act-2, rcor-1, npp-7, fzy-1, rnr-1, npp-10
